# endoplasmic reticulum

Organism: Schizosaccharomyces pombe
Source: Gene Ontology annotations
Aspect: cellular component
Evidence codes: EXP inferred from experiment; HDA high-throughput direct assay; IBA biological aspect of ancestor; IC inferred by curator; IDA direct assay; IEA electronic annotation; IGI genetic interaction; ISO sequence orthology; ISS sequence or structural similarity

The irregular network of unit membranes, visible only by electron microscopy, that occurs in the cytoplasm of many eukaryotic cells. The membranes form a complex meshwork of tubular channels, which are often expanded into slitlike cavities called cisternae. The ER takes two forms, rough (or granular), with ribosomes adhering to the outer surface, and smooth (with no ribosomes attached).

Genes annotated directly (373):
- abc1: is active in, HDA PMID:16823372; IDA PMID:16849797
- adg1: is active in, HDA PMID:16823372 | located in, IEA
- akr1: is active in, IDA PMID:36650056
- ale1: is active in, HDA PMID:16823372; IBA
- alg1: is active in, HDA PMID:16823372; IBA
- alg10: is active in, HDA PMID:16823372; IBA
- alg11: is active in, HDA PMID:16823372
- alg12: is active in, HDA PMID:16823372
- alg14: is active in, HDA PMID:16823372
- alg3: is active in, HDA PMID:16823372; IBA
- alg5: is active in, HDA PMID:16823372
- alg8: is active in, HDA PMID:16823372
- alg9: is active in, HDA PMID:16823372
- amf1: located in, EXP PMID:16823372; IEA
- apq12 (nuclear membrane organization protein Apq12): is active in, HDA PMID:16823372
- are1: is active in, HDA PMID:16823372 | located in, IEA
- avt3: is active in, HDA PMID:16823372
- ayr1: is active in, HDA PMID:16823372; IBA | located in, IEA
- bbl1 (phosphatidate cytidylyltransferase): is active in, HDA PMID:16823372
- bem46: is active in, HDA PMID:16823372
- bet1: is active in, HDA PMID:16823372
- big1: is active in, HDA PMID:16823372
- bip1: is active in, HDA PMID:16823372; IDA PMID:22132152 | part of, IDA PMID:10641037; IDA PMID:8227200
- bsd1: is active in, IBA | located in, ISS; IEA
- bst1: is active in, HDA PMID:16823372; IBA | located in, IEA
- btn1: is active in, HDA PMID:16823372
- ccr1: is active in, HDA PMID:16823372
- cho1: is active in, HDA PMID:16823372; IBA
- cld1: is active in, HDA PMID:16823372
- cnx1: is active in, HDA PMID:16823372; IDA (existence overlaps single-celled organism vegetative growth phase) PMID:25803873 | located in, IEA
- cor1: is active in, HDA PMID:16823372
- css1 (inositol phosphosphingolipid phospholipase C Css1): is active in, HDA PMID:16823372; IBA
- cta4: is active in, IDA PMID:12058018; HDA PMID:16823372
- cta5: is active in, HDA PMID:16823372
- cwh43: is active in, HDA PMID:16823372; IDA PMID:31201205; IBA
- cyb502: is active in, HDA PMID:16823372
- cyp4: is active in, HDA PMID:16823372; IBA
- dal51: is active in, HDA PMID:16823372 | located in, IEA
- dap1 (cytochrome P450 regulator Dap1): is active in, HDA PMID:16823372; IBA | located in, IEA
- dcr2: is active in, HDA PMID:16823372 | located in, IEA
- der1: is active in, HDA PMID:16823372
- dfg10: is active in, HDA PMID:16823372; IBA
- dfg502 (mannan endo-1,6-alpha-mannosidase): is active in, HDA PMID:16823372
- dga1: is active in, HDA PMID:16823372
- dnf2: is active in, HDA PMID:16823372
- dni2: is active in, IDA PMID:29134248
- doa10 (ubiquitin ligase Doa10): is active in, HDA PMID:16823372
- dpm1 (dolichyl-phosphate beta-D-mannosyltransferase catalytic subunit Dpm1): is active in, HDA PMID:16823372 | located in, IEA
- dpm2: is active in, HDA PMID:16823372; IBA
- dpm3: is active in, HDA PMID:16823372
- dsc1: is active in, HDA PMID:16823372
- dsc3: is active in, HDA PMID:16823372; IBA
- dsc4: is active in, HDA PMID:16823372
- dsc5: is active in, HDA PMID:16823372; IBA | located in, IEA
- dsd1: is active in, HDA PMID:16823372
- elo2: is active in, HDA PMID:16823372
- ema19: is active in, HDA PMID:16823372; IBA
- emc1 (protein Emc1): is active in, HDA PMID:16823372
- emc4: is active in, HDA PMID:16823372
- emc6: is active in, HDA PMID:16823372 | located in, IEA
- emc7: is active in, HDA PMID:16823372
- emp24: is active in, HDA PMID:16823372; IBA
- emp46 (lectin family glycoprotein receptor): is active in, HDA PMID:16823372 | located in, IEA
- epr1: is active in, HDA PMID:16823372; EXP PMID:32735772; EXP PMID:37939137 | located in, IEA
- ept1: is active in, EXP PMID:36695178
- erd101: is active in, HDA PMID:16823372
- erd2: is active in, HDA PMID:16823372; IBA
- erf4: is active in, HDA PMID:16823372
- erg1: is active in, HDA PMID:16823372; IBA
- erg11: is active in, HDA PMID:16823372 | located in, IEA
- erg2: is active in, HDA PMID:16823372; IBA
- erg24 (C-14 sterol reductase Erg24): is active in, HDA PMID:16823372
- erg25: is active in, HDA PMID:16823372; IDA PMID:31217286
- erg26: is active in, HDA PMID:16823372; IBA
- erg28: is active in, HDA PMID:16823372; IBA
- erg31: is active in, HDA PMID:16823372
- erg32: is active in, HDA PMID:16823372
- erg9: is active in, HDA PMID:16823372
- erj5 (DNAJ domain-containing protein Erj5): is active in, HDA PMID:16823372
- ero11: is active in, HDA PMID:16823372 | located in, IEA
- ero12: is active in, HDA PMID:16823372 | located in, IEA
- erp2: is active in, HDA PMID:16823372; IBA
- erp5: is active in, HDA PMID:16823372; IBA
- erv14: is active in, HDA PMID:16823372 | located in, IEA
- erv25: is active in, HDA PMID:16823372; IBA
- erv29: is active in, HDA PMID:16823372; IBA
- erv41: is active in, HDA PMID:16823372; IBA
- erv46: is active in, HDA PMID:16823372; IBA
- fit1: is active in, HDA PMID:16823372
- ftm5: is active in, HDA PMID:16823372 | located in, IEA
- fur4: is active in, IDA PMID:26536126
- gaa1: is active in, HDA PMID:16823372
- gab1: is active in, HDA PMID:16823372
- gbs1: is active in, HDA PMID:16823372 | located in, IEA
- gda1: is active in, HDA PMID:16823372
- gdt2: is active in, HDA PMID:16823372
- get1: is active in, HDA PMID:16823372 | located in, IEA
- get2 (GET complex subunit Get2): is active in, HDA PMID:16823372; IBA
- ggt1: is active in, HDA PMID:16823372
- ghs2: is active in, HDA PMID:16823372
- gls1: is active in, HDA PMID:16823372
- gls2 (glucan 1,3-alpha-glucosidase Gls2): is active in, HDA PMID:16823372 | located in, IEA
- gmh1: is active in, HDA PMID:16823372
- gmh4: is active in, HDA PMID:16823372 | located in, IEA
- gmh6: is active in, HDA PMID:16823372
- got1: is active in, HDA PMID:16823372; IBA
- gpc1: is active in, HDA PMID:16823372
- gpi1: is active in, HDA PMID:16823372; IBA
- gpi10: is active in, HDA PMID:16823372
- gpi12: is active in, HDA PMID:16823372; IBA
- gpi13: is active in, HDA PMID:16823372
- gpi14: is active in, HDA PMID:16823372
- gpi15: is active in, HDA PMID:16823372
- gpi16: is active in, HDA PMID:16823372
- gpi17: is active in, HDA PMID:16823372
- gpi18: is active in, HDA PMID:16823372
- gpi2: is active in, HDA PMID:16823372
- gpi7: is active in, HDA PMID:16823372 | part of, IDA PMID:10641037
- gpi8: is active in, HDA PMID:16823372
- gpt2: is active in, HDA PMID:16823372; IGI with SGD:S000000447 PMID:7893167
- grx3: is active in, HDA PMID:16823372
- gst3: is active in, HDA PMID:16823372
- gto1 (alpha-glucosidase): is active in, HDA PMID:16823372
- gyp10: is active in, IDA PMID:16291723
- hcs1: is active in, IC PMID:8750242
- hmg1: is active in, HDA PMID:16823372
- hrd3: is active in, HDA PMID:16823372
- hut1: is active in, HDA PMID:16823372
- hva22: is active in, HDA PMID:16823372; EXP PMID:37191320; EXP PMID:37939137
- ice2: is active in, HDA PMID:16823372
- ifa38: is active in, HDA PMID:16823372; IBA | located in, IEA
- imt3: is active in, HDA PMID:16823372
- ins1: is active in, HDA PMID:16823372; IBA
- ire1: is active in, HDA PMID:16823372; IBA
- ish1: is active in, HDA PMID:16823372
- ist2: is active in, HDA PMID:16823372
- itr2: is active in, HDA PMID:16823372
- ivn1: is active in, HDA PMID:16823372; IBA
- izh3: is active in, HDA PMID:16823372
- lac1: is active in, EXP PMID:35008733; IBA
- lag1 (sphingosine N-acyltransferase Lag1): is active in, HDA PMID:16823372; EXP PMID:35008733; IBA
- lcb1 (serine palmitoyl transferase A subunit): is active in, HDA PMID:16823372; IBA | located in, IEA
- lcb2: is active in, HDA PMID:16823372 | located in, IEA
- lcf1: is active in, HDA PMID:16823372; IBA
- lnp1: is active in, HDA PMID:16823372; IDA PMID:27334362
- lsh1: is active in, HDA PMID:16823372
- mam4: is active in, HDA PMID:16823372; IBA | located in, IEA
- mde10 (ADAM family peptidase Mde10): is active in, HDA PMID:16823372 | located in, IEA
- meu17: is active in, HDA PMID:16823372
- mfs2: is active in, HDA PMID:16823372
- mfs3: located in, EXP PMID:16823372; IEA
- mlg1: is active in, HDA PMID:16823372; IBA
- mmm1: is active in, HDA PMID:16823372; IBA
- mnn9 (mannan polymerase complex subunit Mnn9): is active in, HDA PMID:16823372
- mns1 (mannosyl-oligosaccharide 1,2-alpha-mannosidase): is active in, HDA PMID:16823372; IBA
- mpo1: is active in, HDA PMID:16823372; IBA
- msy1: is active in, HDA PMID:16823372
- mug117: is active in, HDA PMID:16823372
- mug121: is active in, HDA PMID:16823372 | located in, IEA
- mug122: is active in, HDA PMID:16823372
- mug150: is active in, HDA PMID:16823372
- mug157: is active in, HDA PMID:16823372
- mug16 (UNC-50 family protein, implicated in vesicle-mediated transport): is active in, HDA PMID:16823372
- mug162: is active in, HDA PMID:16823372
- mug84: is active in, HDA PMID:16823372; IBA
- mug89: is active in, HDA PMID:16823372; IBA
- mug95: is active in, HDA PMID:16823372
- naa38: is active in, HDA PMID:16823372 | located in, IEA
- nem1: is active in, HDA PMID:16823372
- nem2: is active in, HDA PMID:16823372
- new20: is active in, ISO PMID:32690950
- nrf1: is active in, HDA PMID:16823372
- nrg1: located in, EXP PMID:16823372; IEA
- nur1: is active in, HDA PMID:16823372
- nus1: is active in, HDA PMID:16823372
- nvj2: is active in, HDA PMID:16823372; IBA
- ogm2: is active in, HDA PMID:16823372; IBA
- ogm4: is active in, HDA PMID:16823372; IBA
- ole1: is active in, HDA PMID:16823372
- omh1: is active in, IBA | located in, EXP PMID:16823372; IEA
- omh3 (alpha-1,2-mannosyltransferase Omh3): is active in, HDA PMID:16823372; IBA
- orm1: is active in, HDA PMID:16823372
- osh42: is active in, HDA PMID:16823372 | located in, IEA
- oss1: is active in, HDA PMID:16823372 | located in, IEA
- ost1: is active in, HDA PMID:16823372 | located in, IEA
- ost3: is active in, HDA PMID:16823372
- ost4: is active in, HDA PMID:16823372
- otg2: is active in, HDA PMID:16823372 | located in, IEA
- pas4: is active in, HDA PMID:16823372
- pcl1: is active in, HDA PMID:16823372 | located in, IEA
- pdf1: is active in, HDA PMID:16823372
- pdh1 (protein pdh1): is active in, HDA PMID:16823372
- pdi1: is active in, HDA PMID:16823372; IBA
- pdi2: is active in, IDA PMID:20013338; IBA | located in, IEA
- pdi3: is active in, IDA PMID:20013338; IBA
- pdi4: is active in, HDA PMID:16823372; IBA
- pdi5: is active in, HDA PMID:16823372; IBA
- pdr1 (ABC transmembrane transporter Pdr1): is active in, IDA PMID:16849797
- pfa3: is active in, HDA PMID:16823372; IBA
- pga2: is active in, HDA PMID:16823372; IBA
- phs1: is active in, HDA PMID:16823372
- pkd2 (plasma membrane TRP-like calcium ion channel Pkd2): is active in, IDA PMID:37723847; IBA
- pkr1: is active in, HDA PMID:16823372
- plb1 (lysophospholipase 1): is active in, IDA (existence overlaps cell cycle phase) PMID:36112198; IDA (existence overlaps cellular response to potassium ion) PMID:36112198; IDA (existence overlaps cellular response to glucose starvation) PMID:36112198; IBA
- plb2: is active in, HDA PMID:16823372; IBA
- plb4: is active in, HDA PMID:16823372; IBA
- plh1: is active in, HDA PMID:16823372
- plt1: is active in, HDA PMID:16823372
- pmr1: is active in, IDA PMID:31201205; IBA
- ppk13: is active in, HDA PMID:16823372 | located in, IEA
- pps1: is active in, IDA PMID:38598031; IDA (existence overlaps cellular response to potassium ion) PMID:38598031
- ptp4: is active in, HDA PMID:16823372; EXP PMID:36695178
- put4: located in, EXP PMID:16823372; IEA
- pzh1: is active in, HDA PMID:16823372
- ral2: is active in, HDA PMID:16823372
- rce1: is active in, HDA PMID:16823372
- rds1: is active in, HDA PMID:16823372
- rft1: is active in, HDA PMID:16823372
- rot1: is active in, HDA PMID:16823372 | located in, IEA
- rtn1: is active in, EXP PMID:37939137
- sac11: is active in, HDA PMID:16823372; IDA PMID:23457617; IBA
- sar1: is active in, HDA PMID:16823372
- say1: is active in, HDA PMID:16823372
- sbh1: is active in, HDA PMID:16823372
- scp1: is active in, HDA PMID:16823372
- scs2: is active in, HDA PMID:16823372
- scs7: is active in, HDA PMID:16823372; IBA
- sct1: is active in, HDA PMID:16823372; IBA
- sdg1: is active in, HDA PMID:16823372
- sec11 (signal peptidase subunit Sec11): is active in, HDA PMID:16823372
- sec59: is active in, HDA PMID:16823372
- sec61: is active in, IDA PMID:12376568; HDA PMID:16823372; IDA (existence overlaps single-celled organism vegetative growth phase) PMID:25803873; IDA PMID:9427389
- sec62: is active in, HDA PMID:16823372
- sec63: is active in, HDA PMID:16823372
- sec66: is active in, HDA PMID:16823372
- sei1: is active in, HDA PMID:16823372 | located in, IEA
- sft1: is active in, HDA PMID:16823372
- shr3: is active in, IDA PMID:11069779; HDA PMID:16823372
- skb5: is active in, HDA PMID:16823372
- slc1 (1-acylglycerol-3-phosphate O-acyltransferase Slc1): is active in, HDA PMID:16823372; IBA
- smp3: is active in, HDA PMID:16823372
- snd2 (ENV10 family protein): is active in, HDA PMID:16823372
- snd302: is active in, HDA PMID:16823372 | located in, IEA
- spc2: is active in, HDA PMID:16823372
- spc3: is active in, HDA PMID:16823372 | located in, IEA
- spo14: is active in, HDA PMID:16823372
- SPOM_SPAC1039.04: is active in, HDA PMID:16823372 | located in, IEA
- SPOM_SPAC11D3.09: is active in, HDA PMID:16823372
- SPOM_SPAC11D3.18C: is active in, HDA PMID:16823372
- SPOM_SPAC14C4.10C: is active in, HDA PMID:16823372
- SPOM_SPAC1687.17C: is active in, HDA PMID:16823372
- SPOM_SPAC1782.02C: is active in, HDA PMID:16823372 | located in, IEA
- SPOM_SPAC1782.12C: is active in, HDA PMID:16823372
- SPOM_SPAC212.04C: is active in, HDA PMID:16823372 | located in, IEA
- SPOM_SPAC212.08C: is active in, HDA PMID:16823372
- SPOM_SPAC23G3.05C (RGS domain-containing family protein): is active in, HDA PMID:16823372
- SPOM_SPAC23H4.13C: is active in, HDA PMID:16823372
- SPOM_SPAC26F1.08C: is active in, HDA PMID:16823372
- SPOM_SPAC2F3.18C: is active in, HDA PMID:16823372
- SPOM_SPAC3A12.06C: is active in, HDA PMID:16823372
- SPOM_SPAC3H1.06C: is active in, HDA PMID:16823372
- SPOM_SPAC4F10.16C: is active in, HDA PMID:16823372
- SPOM_SPAC56E4.07: is active in, HDA PMID:16823372
- SPOM_SPAC56F8.15: is active in, HDA PMID:16823372
- SPOM_SPAC57A10.08C: is active in, HDA PMID:16823372
- SPOM_SPAC57A7.05: is active in, HDA PMID:16823372
- SPOM_SPAC5D6.04: is active in, HDA PMID:16823372
- SPOM_SPAC630.12: is active in, HDA PMID:16823372; IBA
- SPOM_SPAC688.12C: is active in, HDA PMID:16823372
- SPOM_SPAC7D4.12C: is active in, HDA PMID:16823372
- SPOM_SPAC8F11.08C: is active in, HDA PMID:16823372
- SPOM_SPAC9.08C (steroid reductase): is active in, HDA PMID:16823372
- SPOM_SPAC977.05C: is active in, HDA PMID:16823372
- SPOM_SPAP14E8.05C: located in, EXP PMID:16823372; IEA
- SPOM_SPAPB1E7.08C: is active in, HDA PMID:16823372 | located in, IEA
- SPOM_SPAPB24D3.07C: is active in, HDA PMID:16823372 | located in, IEA
- SPOM_SPBC119.16C: is active in, HDA PMID:16823372
- SPOM_SPBC1271.08C: is active in, HDA PMID:16823372
- SPOM_SPBC13G1.05: is active in, HDA PMID:16823372
- SPOM_SPBC1604.03C: is active in, HDA PMID:16823372
- SPOM_SPBC1683.12: is active in, HDA PMID:16823372 | located in, IEA
- SPOM_SPBC16A3.02C: is active in, HDA PMID:16823372 | located in, IEA
- SPOM_SPBC16G5.06: is active in, HDA PMID:16823372
- SPOM_SPBC16H5.14C: is active in, HDA PMID:16823372
- SPOM_SPBC1709.03: is active in, HDA PMID:16823372
- SPOM_SPBC17A3.05C: is active in, HDA PMID:16823372 | located in, IEA
- SPOM_SPBC1E8.02: is active in, HDA PMID:16823372
- SPOM_SPBC1E8.03C: is active in, HDA PMID:16823372 | located in, IEA
- SPOM_SPBC25B2.03: is active in, HDA PMID:16823372
- SPOM_SPBC29A3.21: is active in, HDA PMID:16823372 | located in, IEA
- SPOM_SPBC2G5.01: is active in, HDA PMID:16823372 | located in, IEA
- SPOM_SPBC36.02C: is active in, HDA PMID:16823372 | located in, IEA
- SPOM_SPBC3B8.06: is active in, HDA PMID:16823372
- SPOM_SPBC409.18: is active in, HDA PMID:16823372
- SPOM_SPBC577.11: is active in, HDA PMID:16823372 | located in, IEA
- SPOM_SPBC660.17C: is active in, HDA PMID:16823372
- SPOM_SPBC685.03: is active in, HDA PMID:16823372 | located in, IEA
- SPOM_SPBC800.11: is active in, HDA PMID:16823372
- SPOM_SPBC887.12: is active in, HDA PMID:16823372
- SPOM_SPBC8E4.03: is active in, HDA PMID:16823372
- SPOM_SPBP23A10.11C (circularly permuted 1,3-beta-glucanase): is active in, HDA PMID:16823372
- SPOM_SPBP4H10.19C: is active in, HDA PMID:16823372 | located in, IEA
- SPOM_SPBPB10D8.01: is active in, HDA PMID:16823372
- SPOM_SPBPB2B2.07C: is active in, HDA PMID:16823372 | located in, IEA
- SPOM_SPBPB8B6.02C (urea transporter): is active in, HDA PMID:16823372
- SPOM_SPBPJ4664.05: is active in, HDA PMID:16823372; IBA
- SPOM_SPCC126.08C (lectin family glycoprotein receptor): is active in, HDA PMID:16823372 | located in, IEA
- SPOM_SPCC1529.01: is active in, HDA PMID:16823372
- SPOM_SPCC1672.11C: is active in, HDA PMID:16823372
- SPOM_SPCC1795.12C: is active in, HDA PMID:16823372
- SPOM_SPCC18.02: is active in, HDA PMID:16823372 | located in, IEA
- SPOM_SPCC1840.07C: is active in, HDA PMID:16823372 | located in, IEA
- SPOM_SPCC1919.04: is active in, HDA PMID:16823372
- SPOM_SPCC24B10.06: is active in, HDA PMID:16823372
- SPOM_SPCC285.05: is active in, HDA PMID:16823372 | located in, IEA
- SPOM_SPCC320.05: is active in, HDA PMID:16823372
- SPOM_SPCC338.18: is active in, HDA PMID:16823372
- SPOM_SPCC550.08: is active in, HDA PMID:16823372 | located in, IEA
- SPOM_SPCC569.05C: is active in, HDA PMID:16823372 | located in, IEA
- SPOM_SPCC569.06: is active in, HDA PMID:16823372
- SPOM_SPCC594.02C: is active in, HDA PMID:16823372
- SPOM_SPCC594.04C: is active in, HDA PMID:16823372
- SPOM_SPCC613.03: is active in, HDA PMID:16823372
- SPOM_SPCC622.02: is active in, HDA PMID:16823372
- SPOM_SPCC622.07: is active in, HDA PMID:16823372
- SPOM_SPCC63.13: is active in, HDA PMID:16823372
- SPOM_SPCC737.05: is active in, HDA PMID:16823372
- SPOM_SPCC757.13: is active in, HDA PMID:16823372 | located in, IEA
- SPOM_SPCC777.12C: is active in, HDA PMID:16823372
- SPOM_SPCC965.13: is active in, HDA PMID:16823372 | located in, IEA
- SPOM_SPCPB1C11.03: located in, EXP PMID:16823372; IEA
- srp102: is active in, HDA PMID:16823372
- srp54: is active in, HDA PMID:16823372 | located in, ISS; IEA
- sss1: is active in, HDA PMID:16823372
- sst1: is active in, HDA PMID:16823372
- ste24: is active in, HDA PMID:16823372
- stt3: is active in, HDA PMID:16823372
- sur2: is active in, HDA PMID:16823372
- svp26: is active in, HDA PMID:16823372
- swf1: is active in, HDA PMID:16823372; IDA PMID:36650056; IBA
- swp1: is active in, HDA PMID:16823372
- sxa1: is active in, HDA PMID:16823372
- tcb2: is active in, HDA PMID:16823372
- tcb3: is active in, HDA PMID:16823372; IBA
- thi9: is active in, HDA PMID:16823372
- tht1: is active in, IDA PMID:36650056
- tlc4: is active in, HDA PMID:16823372; IBA
- tsc13: is active in, HDA PMID:16823372; IBA
- tsc3: is active in, HDA PMID:16823372
- tts1: is active in, HDA PMID:16823372; EXP PMID:37939137; IBA
- tvp23: is active in, HDA PMID:16823372
- tyw1: is active in, HDA PMID:16823372
- ubp1 (ubiquitin hydrolase Ubp1): is active in, HDA PMID:20838651
- use1 (SNARE protein Use1): is active in, HDA PMID:16823372; IBA
- vac7: is active in, HDA PMID:16823372
- vcx1: is active in, HDA PMID:16823372
- vgl1: is active in, IDA (existence overlaps cellular response to nitrogen starvation) PMID:20547592; IDA (existence overlaps cellular response to oxidative stress) PMID:20547592 | located in, IEA
- vma16: is active in, HDA PMID:16823372
- vma3: is active in, HDA PMID:16823372
- vph1: is active in, HDA PMID:16823372
- vph2: is active in, HDA PMID:16823372
- vps66: is active in, HDA PMID:16823372
- wbp1: is active in, HDA PMID:16823372 | located in, IEA
- wtf14: is active in, HDA PMID:16823372; IDA PMID:32032353
- wtf5 (wtf antidote-like meiotic drive suppressor Wtf5): is active in, HDA PMID:16823372
- xpa1: is active in, HDA PMID:16823372
- yea4: is active in, HDA PMID:16823372 | located in, IEA
- yip5: is active in, HDA PMID:16823372
- yop1: is active in, EXP PMID:37939137
- yos1 (transport protein Yos1): is active in, HDA PMID:16823372
- ypf1 (aspartic endopeptidase Ypf1): is active in, HDA PMID:16823372
- zip2: is active in, HDA PMID:16823372
- zip3 (ZIP zinc transporter 1): is active in, HDA PMID:16823372

Genes annotated directly: located in, IEA (24):
- adg2 (protein adg2)
- alg13 (N-acetylglucosaminyldiphosphodolichol N-acetylglucosaminyltransferase Alg13)
- are2 (acyl-coA-sterol acyltransferase Are2)
- bet3 (TRAPP complex subunit Bet3)
- bet5 (TRAPP complex subunit Bet5)
- ecm14 (carboxypeptidase)
- get3 (GET complex ATPase subunit Get3)
- hpt1 (xanthine phosphoribosyltransferase)
- its8 (pig-N family GPI synthesis protein)
- mfs1 (MFS family transmembrane transporter Mfs1)
- mtl3 (protein Mtl3)
- pep12 (SNARE Pep12)
- pof14 (F-box protein Pof14)
- pom34 (nucleoporin Pom34)
- rer1 (Rer1 family protein)
- snd301 (pho88 family protein)
- SPOM_SPAC9E9.04 (bcap family protein)
- SPOM_SPCC613.08 (cyclin-dependent kinase regulator)
- tam14 (protein tam14)
- trs20 (TRAPP complex subunit Trs20)
- trs23 (TRAPP complex subunit Trs23)
- trs31 (TRAPP complex subunit Trs31)
- wdr44 (WD repeat-containing protein)
- yos9 (putative misfolded glycoprotein sensor Yos9)

Genes annotated directly: is active in, IBA (32):
sac12, nte1, ogm1, tcb1, erv2, sec21, ufe1, omh5, ltc2, ubc6, ypt1, gwt1, omh4, sey1, omh6, gup1, vtc2, sec20, SPOM_SPAC458.02C, uso1, plb3, SPOM_SPBC1348.10C, ted1, omh2, gpt1,
vtc4, lcf2, erf2, pfa5, sil1, ubc7, fes1

Genes annotated directly: located in, ISS; IEA (4):
cdc48, ftm1, mgl1, SPOM_SPBPB2B2.19C

Genes annotated directly: is active in, ISO (7):
erg5, spo9, SPOM_SPAC18B11.03C, ear1, pgc1, fps1, ayr2

Genes annotated directly: is active in, IBA | located in, IEA (4):
arv1, rer2, scj1, erg6

Further genes annotated to more specific terms (119):
- SPOM_SPBP4H10.07 (ubiquitin-protein ligase E3)
- hob2 (protein hob2)
- sec22 (SNARE protein Sec22)
- pat10 (protein pat10)
- atg9 (autophagy-associated protein Atg9)
- sfb3 (COPII-coated vesicle-associated protein Sfb3)
- xdj1 (DNAJ protein Xdj1)
- cho2 (phosphatidylethanolamine N-methyltransferase Cho2)
- bqt3 (bouquet formation protein Bqt3)
- ufd1 (Hrd1 ubiquitin ligase complex subunit Ufd1)
- pga3 (GPI-phospholipase A2 activity regulator)
- gdt1 (GDT1-like protein)
- knh3 (protein knh3)
- SPOM_SPBC18A7.02C (seven transmembrane receptor-like protein)
- SPOM_SPBC21B10.09 (acetyl-CoA transporter)
- wtf19 (wtf meiotic drive antidote Wtf19;wtf meiotic drive poison Wtf19)
- nhe1 (plasma membrane/prospore membrane sodium ion/proton antiporter Nhe1/Sod2)
- pbn1 (GPI synthesis protein pig-X)
- erg4 (C-24(28) sterol reductase Erg4)
- pvg2 (Golgi 4,6-pyruvylated galactose (PvGal) residue biosynthesis protein Pvg2)
- SPOM_SPAC23H3.11C (glucosidase)
- nic1 (plasma membrane NiCoT heavy metal ion transmembrane transporter Nic1)
- gem1 (ERMES complex GTPase subunit Gem1)
- wtf23 (wtf meiotic drive antidote Wtf23;wtf meiotic drive poison Wtf23)
- psd2 (phosphatidylserine decarboxylase Psd2)
- wtf4 (wtf meiotic drive antidote Wtf4;wtf meiotic drive poison Wtf4)
- pex19 (protein Pex19)
- erg27 (3-keto sterol reductase)
- SPOM_SPAC227.19C (uncharacterized protein)
- ksh1 (protein ksh1)
- mel1 (melibiase)
- isp4 (plasma membrane OPT oligopeptide transmembrane transporter family Isp4)
- sec24 (coincidence detector Sec24/Sfb2 subunit)
- cis4 (Golgi zinc importer, CDF family, Cis4)
- mdm10 (Mdm10/Mdm12/Mmm1 complex subunit Mdm10)
- sec67 (translocation subcomplex subunit Sec72)
- zhf1 (ER zinc importer, CDF family, Zhf1)
- vms1 (protein Vms1)
- och1 (Golgi alpha-1,6-mannosyltransferase Och1)
- osh6 (oxysterol binding protein)
- mga2 (IPT/TIG ankyrin repeat-containing transcription regulator)
- cue1 (CUE domain-containing Cue1/4 family protein)
- pga1 (GPI-mannosyltransferase II complex subunit Pga1)
- ucp7 (UBA/TPR/DNAJ domain protein Ucp7)
- elo1 (fatty acid elongase Elo1)
- sec16 (multidomain vesicle coat component Sec16)
- mnl1 (alpha mannosidase Mnl1)
- atg2 (autophagy-associated protein Atg2)
- erg7 (lanosterol synthase Erg7)
- ost5 (oligosaccharyltransferase complex zeta subunit Ost5)
- emc5 (protein Emc5)
- mdm34 (protein Mdm34)
- SPOM_SPCC1450.15 (pig-F/3-ketosphinganine reductase fusion protein)
- csi2 (protein Csi2)
- vma21 (vacuolar H+-ATPase assembly protein Vma21)
- osh2 (sterol transfer protein Osh2)
- vti1 (SNARE protein Vti1)
- erm1 (metallopeptidase 1)
- sec31 (COPII-coated vesicle-associated protein Sec31)
- brr6 (nuclear envelope protein Brr6/Brl1)
- ftm4 (transmembrane helix domain-containing protein)
- scs22 (VAMP/synaptobrevin-associated protein family protein)
- sec231 (COPII cargo receptor subunit Sec23a)
- emc3 (protein Emc3)
- ltc1 (sterol transfer protein Ltc1)
- msy2 (MS ion channel protein 2)
- ctl1 (choline transmembrane transporter family protein)
- srp72 (signal recognition particle subunit Srp72)
- eos1 (N-glycosylation protein)
- wtf13 (wtf meiotic drive antidote Wtf13;wtf meiotic drive poison Wtf13)
- mug86 (acetate transmembrane transporter)
- bos1 (SNARE protein Bos1)
- sgp1 (sphingosine-1-phosphate phosphatase)
- vrg4 (GDP-mannose transporter Vrg4)
- oca3 (TPR repeat-containing protein Oca3)
- pvg3 (galactosylxylosylprotein 3-beta-galactosyltransferase Pvg1)
- SPOM_SPBC19C7.11 (ClC chloride channel)
- sre1 (transcription factor Sre1)
- yps1 (yapsin Yps1)
- gpi3 (pig-A family phosphatidylinositol N-acetylglucosaminyltransferase subunit Gpi3)
- oca8 (cytochrome b5)
- emc10 (protein Emc10)
- alg6 (glucosyltransferase Alg6)
- man1 (LEM domain-containing protein Man1)
- bxi1 (BAX inhibitor family protein Bxi1)
- pdt1 (Nramp family Mn(2+) transporter)
- SPOM_SPBP19A11.02C (uncharacterized protein)
- npl4 (ubiquitin ligase complex subunit Npl4)
- hrd1 (synviolin family ubiquitin-protein ligase Hrd1)
- spc1 (signal peptidase complex subunit Spc1)
- sec6102 (translocon subunit Sec61-like protein)
- pho843 (inorganic phosphate transporter)
- svf1 (ER to Golgi ceramide transport protein, lipocalin superfamily Svf1)
- gmh5 (alpha-1,2-galactosyltransferase)
- sec39 (secretory pathway protein Sec39)
- anp1 (mannan polymerase I complex subunit Anp1)
- duc1 (protein duc1)
- SPOM_SPCC61.04C (Rab GTPase-binding protein)
- pgt1 (plasma membrane glutathione transmembrane transporter Pgt1)
- osh3 (sterol transfer protein Osh3)
- mdm12 (ERMES complex subunit MDM12)
- hrd302 (protein Hrd302)
- fmo1 (flavin dependent monooxygenase)
- mpd1 (thioredoxin family protein)
- hrf1 (COPII-coated vesicle-associated protein Hrf1)
- alg2 (mannosyltransferase complex subunit Alg2)
- erd1 (EXS domain-containing protein)
- SPOM_SPBC3E7.09 (Sad1-UNC-like protein)
- ned1 (lipin, phosphatidate phosphatase Ned1)
- meu34 (ubiquitin-protein ligase E3 Meu34)
- pbr1 (putative dehydrogenase)
- ost2 (oligosaccharyltransferase epsilon subunit Ost2)
- drp1 (RINT1 family protein)
- sec2302 (COPII cargo receptor subunit Sec23b)
- srp101 (signal recognition particle receptor alpha subunit Srp101)
- sec13 (GATOR2-SEACAT complex/COPII-coated vesicle component/nuclear pore outer ring WD repeat protein Sec13)
- frp2 (ferric-chelate reductase Frp2)
- lcb4 (sphinganine kinase)
- pis1 (CDP-diacylglycerol--inositol 3-phosphatidyltransferase)

Identifier: GO:0005783
Synonyms: ER
Parent terms: is a intracellular membrane-bounded organelle; part of cytoplasm; part of endomembrane system
Child terms with annotated genes: endoplasmic reticulum lumen (14); rough endoplasmic reticulum (10); endoplasmic reticulum quality control compartment (1); endoplasmic reticulum exit site (8); perinuclear endoplasmic reticulum (22); endoplasmic reticulum subcompartment (394); endoplasmic reticulum protein-containing complex (73)
